Organism: Danio rerio
Source: ZFIN single-gene phenotypes, by affected structure or process
Aspect: biological process

Genes whose perturbation gives this phenotype (1):
- alx4a (ALX homeobox 4a): (decreased process quality) alx4a<j321b/j321b> ZDB-PUB-211006-1; (decreased process quality) alx4a<j325a/j325a> ZDB-PUB-211006-1; (decreased process quality) alx4a<j326b/j326b> ZDB-PUB-211006-1; 8 more

Phenotype: regulation of iridophore differentiation
Any process that modulates the frequency, rate or extent of iridophore differentiation.
Identifier: GO:0050937
Parent terms: is a regulation of pigment cell differentiation
Regulates: regulates iridophore differentiation
